# proteoglycan biosynthetic process (GO:0030166)

Organism: Caenorhabditis elegans
Source: WormEnrichr library Coexpression Predicted GO Biological Process 2018
Set type: genes predicted for the term from their co-expression with genes already linked to it

Genes (102):
abt-6 ags-3 apc-11 arv-1 arx-3 arx-7 ash-2 asp-19 bir-1 bli-5 bus-22 C01A2.4 C27F2.4 C56E6.2 cap-2 cdc-73 ced-6 ceh-21 cnc-1 cnc-5 cox-5A cox-5B dct-1 ekl-4 epc-1
epg-9 F18E3.10 F20D6.9 F54E7.9 fkb-1 fkh-10 fnta-1 fox-1 gcy-35 gnrr-2 hpl-1 hsb-1 ints-6 kin-10 knl-3 let-381 let-607 lgc-54 lgg-2 lig-4 lin-26 lsm-3 maea-1 mag-1 mdt-18
memb-1 mig-2 pct-1 phip-1 pigu-1 prx-14 R08D7.7 R09D1.13 rer-1 rpb-7 sec-11 sek-3 sid-5 sld-5 snap-1 snpn-1 snr-1 snr-7 sra-1 srh-104 srh-111 srh-112 srh-122 srh-139 srh-141
srh-159 srh-187 srh-193 srh-203 srh-235 srh-236 srh-251 srh-257 srh-270 srh-288 srh-289 srh-299 srh-301 srh-50 srh-67 sucl-1 taf-10 tig-3 top-1 unc-62 vps-28 W04G3.5 W09G3.8 Y54G11A.9 Y57A10A.29
Y94A7B.11 ZK1053.7
